Organism: Homo sapiens
Source: Probes & Drugs

Targets (7):
- ALDH1A1 (aldehyde dehydrogenase 1 family member A1): biochemical pActivity 4.5
- ALOX15 (arachidonate 15-lipoxygenase): biochemical pActivity 4.7
- FBXO3 (F-box protein 3): biochemical pActivity 4.8
- GAA (alpha glucosidase): biochemical pActivity 4.25
- KDM4E (lysine demethylase 4E): biochemical pActivity 4.45
- TGR: biochemical pActivity 4.35
- TSHR (thyroid stimulating hormone receptor): biochemical pActivity 4.6

Compound: WAY-643887
